Organism: Mus musculus
Source: miEAA, GO Annotations indirect mature

microRNAs (4):
mmu-miR-448-3p, mmu-miR-669i, mmu-miR-871-5p, mmu-miR-669j

microRNA set: proximal/distal pattern formation involved in metanephric nephron development (GO:0072272)
